Organism: Xenopus tropicalis
Source: Alliance of Genome Resources disease annotations
Evidence codes: IEA electronic annotation

Associated genes (1):
- mcts1 (malignant T-cell amplified sequence 1): implicated via orthology, IEA based on MCTS1 (Hsa)

Disease: immunodeficiency 118
A primary immunodeficiency disease that is characterized by increased susceptibility to the development of disseminated mycobacterial infections in infancy, notably after BCG vaccination and that has material basis in hemizygous mutation in the MCTS1 gene on chromosome Xq24.
Identifier: DOID:0061084
Synonyms: IMD118; Immunodeficiency 118, mycobacteriosis; Immunodeficiency 118, mycobacteriosis, X-linked recessive
Parent terms: is a X-linked recessive disease; is a primary immunodeficiency disease
